Gene list: THPO
Organism: Homo sapiens
Source: Harmonizome dataset MSigDB Cancer Gene Co-expression Modules
Set type: co-expressed gene
Association: gene-gene associations by co-expression of genes across collections of microarray samples
Measurement: gene expression by microarray or RNA-seq
thrombopoietin. Megakaryocytopoiesis is the cellular development process that leads to platelet production. The main functional protein encoded by this gene is a humoral growth factor that is necessary for megakaryocyte proliferation and maturation, as well as for thrombopoiesis. This protein is the ligand for MLP/C_MPL, the product of myeloproliferative leukemia virus oncogene. Mutations in this gene are the cause of thrombocythemia 1. Alternative promoter usage and differential splicing result in multiple transcript variants differing in the 5' UTR and/or coding region. Multiple AUG codons upstream of the main open reading frame (ORF) have been identified, and these upstream AUGs inhibit translation of the main ORF at different extent. [provided by RefSeq, Feb 2014] (NCBI Entrez Gene Database, 7066)
Link: http://www.broadinstitute.org/gsea/msigdb/cards/MORF_THPO

Genes (129):
ABCB1, ABCB10, ABO, ADAMTSL3, ADGRL2, AOC4P, APOBEC1, ATF2, ATP10B, ATP4B, ATXN3, B4GALT6, BRINP3, CADM4, CALN1, CAMK4, CAMTA1, CDC73, CDH8, CDR1, CEP162, CLCN4, COL14A1, COL19A1, COL8A1,
CPB2, CRHR1, CXCL5, CYP2E1, DBT, DMD, DNAJC22, DOCK3, DRD1, EDIL3, EHHADH, EXOC4, EYA1, FAM110B, FAM153B, FBXL4, FLRT2, FSHR, FUT1, FZD5, GCA, GCM1, GLRA3, GNG4, GPR171,
GPR18, GUCY2C, GUCY2F, GYPA, H3C6, HCRTR2, HNF1A, HSD3B2, HSPA1L, HTR1E, IFNA1, IFNA10, IFNW1, IL4, IL7, IPO9, ISL1, ITGBL1, ITIH3, JADE3, JRKL, KLHL23, KLRC4, KRT2, KRT34,
LDB3, LGI1, LILRA1, MAGEA8, MAGEA9, MAP3K1, MLLT10, MON2, MYH2, NHEJ1, NPFF, NR3C2, NTNG2, OR10H3, OR2B6, PART1, PCDHB17P, PCM1, PDE6A, PGM3, PHOX2B, PLPPR4, POLR1HASP, PPM1E, PRKCA,
PSG1, PTPRB, RAD51D, RB1CC1, RORB, RREB1, RYR3, SERPINA4, SIX6, SLC15A1, SLC17A1, SLC4A8, SLC6A2, SMYD3, SOAT2, SPA17, SPAG11B, SUPT3H, TBX19, THPO, TLL1, TNK1, TPD52L1, TTTY1, ZBTB14,
ZNF132, ZNF141, ZNF157, ZSCAN26
